Cell type: Ctl, Nose
Species: Homo sapiens
Database: singleCellBase
Papers: Hypertension delays viral clearance and exacerbates airway hyperinflammation in patients with COVID-20
Tissue: Nose

Markers, PMID 33361824 (9):
- CD3E (CD3 epsilon subunit of T-cell receptor complex)
- CD3G (CD3 gamma subunit of T-cell receptor complex)
- CD8A (CD8 subunit alpha)
- CD8B (CD8 subunit beta)
- CXCR6 (C-X-C motif chemokine receptor 6)
- GNLY (granulysin)
- GZMA (granzyme A)
- NKG7 (natural killer cell granule protein 7)
- PRF1 (perforin 1)
